T helper 17(Th17) cell, Nasal mucosa
Homo sapiens, CellMarker 2.0

Cell Ontology: CL:0000899
Papers: Innate and adaptive nasal mucosal immune responses following experimental human pneumococcal colonization. The Journal of clinical investigation 2019 (PMID 31361601)
Tissue: Nasal mucosa
Condition: normal

Marker genes (1):
- KLRB1 (killer cell lectin like receptor B1): reported as CD161; experiment (PMID 31361601)
